GO term: IgM binding
Species: Mus musculus
Database: Gene Ontology annotations
Description: Binding to an immunoglobulin of the IgM isotype.
Identifier: GO:0001791
Parent terms: is a immunoglobulin binding
Aspect: molecular function
Evidence codes: IDA direct assay; IEA electronic annotation; ISO sequence orthology

Genes annotated directly (5):
- Fcmr (Fc fragment of IgM receptor): enables, IDA PMID:28135254
- C1qa (complement component 1, q subcomponent, alpha polypeptide): enables, IEA; ISO
- Cd300lg (CD300 molecule like family member G): enables, IDA PMID:16876123
- Fcamr (Fc receptor, IgA, IgM, high affinity): enables, IDA PMID:11062505
- C1qc (complement component 1, q subcomponent, C chain): enables, IEA; ISO

Genes annotated directly: enables, ISO (6):
C1qb Lilra6 Pira12 Pira13 Pira2 Pirb
